# systemic lupus erythematosus

Organism: Saccharomyces cerevisiae S288C
Source: Alliance of Genome Resources disease annotations
Evidence codes: IEA electronic annotation

A lupus erythematosus that is an inflammation of connective tissue marked by skin rashes, joint pain and swelling, inflammation of the kidneys and inflammation of the tissue surrounding the heart.

Associated genes (27):
- NAT2 (Nat2p): implicated via orthology, IEA based on Mims2 (Mmu)
- SMD3 (mRNA splicing protein SMD3): implicated via orthology, IEA based on SNRPD3 (Hsa)
- PTP3 (tyrosine protein phosphatase PTP3): implicated via orthology, IEA based on Ptprc (Mmu)
- RPL14B (60S ribosomal protein eL14 RPL14B): implicated via orthology, IEA based on RPL14 (Hsa)
- SOD2 (superoxide dismutase SOD2): implicated via orthology, IEA based on SOD2 (Hsa)
- SMF1 (divalent metal ion transporter SMF1): implicated via orthology, IEA based on SLC11A1 (Hsa)
- SMD2 (mRNA splicing protein SMD2): implicated via orthology, IEA based on SNRPD2 (Hsa)
- SMD1 (mRNA splicing protein SMD1): implicated via orthology, IEA based on SNRPD1 (Hsa), Snrpd1 (Rno)
- SSA4 (Hsp70 family chaperone SSA4): implicated via orthology, IEA based on HSPA1A (Hsa), HSPA1L (Hsa)
- SSA1 (Hsp70 family ATPase SSA1): implicated via orthology, IEA based on HSPA1A (Hsa), HSPA1L (Hsa)
- RPL12A (60S ribosomal protein uL11 RPL12A): implicated via orthology, IEA based on RPL12 (Hsa)
- SMF2 (divalent metal ion transporter SMF2): implicated via orthology, IEA based on SLC11A1 (Hsa)
- MPH1 (3'-5' DNA helicase): implicated via orthology, IEA based on Ifih1 (Mmu)
- RPL14A (60S ribosomal protein eL14 RPL14A): implicated via orthology, IEA based on RPL14 (Hsa)
- ATP6 (F1F0 ATP synthase subunit a): implicated via orthology, IEA based on MT-ATP6 (Hsa)
- YHC1 (Yhc1p): implicated via orthology, IEA based on SNRPC (Hsa)
- SMF3 (putative divalent metal ion transporter SMF3): implicated via orthology, IEA based on SLC11A1 (Hsa)
- POL4 (DNA-directed DNA polymerase IV): implicated via orthology, IEA based on Polb (Mmu)
- SNP1 (U1 snRNP complex subunit SNP1): implicated via orthology, IEA based on SNRNP70 (Hsa)
- HSP60 (chaperone ATPase HSP60): marker via orthology, IEA based on HSPD1 (Hsa)
- SSA2 (Hsp70 family chaperone SSA2): implicated via orthology, IEA based on HSPA1A (Hsa), HSPA1L (Hsa)
- PTP1 (tyrosine protein phosphatase PTP1): implicated via orthology, IEA based on PTPN22 (Hsa), Ptprc (Mmu); IEA based on PTPN22 (Hsa)
- CDC55 (protein phosphatase 2A regulatory subunit CDC55): marker via orthology, IEA based on PPP2R2B (Hsa)
- RPL12B (60S ribosomal protein uL11 RPL12B): implicated via orthology, IEA based on RPL12 (Hsa)
- LTE1 (mitotic regulator LTE1): implicated via orthology, IEA based on Rasgrp1 (Mmu)
- SSA3 (Hsp70 family ATPase SSA3): implicated via orthology, IEA based on HSPA1A (Hsa), HSPA1L (Hsa)
- ERG24 (delta(14)-sterol reductase): implicated via orthology, IEA based on Lbr (Mmu)

Further genes annotated to more specific terms (1):
SME1

Identifier: DOID:9074
Synonyms: disseminated lupus erythematosus; Libman Sacks disease; lupus erythematosus disseminatus; SLE; SLEH1; SLE - systemic lupus erythematosus
Parent terms: is a connective tissue disease; is a lupus erythematosus; is a Inflammation
Child terms with annotated genes: lupus nephritis (1)
